Curated Gene Ontology annotations of one organism
Evidence codes: ISS sequence or structural similarity

extracellular region (cellular component, GO:0005576)
- LCC4 (Laccase-4): located in, ISS
- LCC2 (Laccase-2): located in, ISS
- LCC1 (Laccase-1): located in, ISS
- LCC3 (Laccase-3): located in, ISS

hydroquinone:oxygen oxidoreductase activity (molecular function, GO:0052716)
- LCC4: enables, ISS
- LCC2: enables, ISS
- LCC1: enables, ISS
- LCC3: enables, ISS

Organism: Thanatephorus cucumeris
